GO term: cellular response to metal ion
Species: Aspergillus nidulans FGSC A4
Database: Gene Ontology annotations
Description: Any process that results in a change in state or activity of a cell (in terms of movement, secretion, enzyme production, gene expression, etc.) as a result of a metal ion stimulus.
Identifier: GO:0071248
Synonyms: cellular response to metal
Parent terms: is a response to metal ion; is a cellular response to chemical stimulus
Child terms with annotated genes: cellular response to potassium ion (2); cellular response to cadmium ion (2); cellular response to calcium ion (3); cellular response to zinc ion (1)
Aspect: biological process
Evidence codes: IEP expression pattern; IMP mutant phenotype

Genes annotated directly (1):
- ANIA_04905 (protein gstA): acts upstream of or within, IEP PMID:12039735; IMP PMID:12039735

Further genes annotated to more specific terms (7):
ace1 adB ANIA_03065 ANIA_08021 ANIA_10701 crzA hmt1
